plasma membrane of growing cell tip
Candida albicans SC5314, Gene Ontology annotations

Any plasma membrane part that is part of a growing cell tip.

Identifier: GO:1902929
Synonyms: growing cell tip plasma membrane part; plasma membrane part of growing cell end; plasma membrane part of growing cell tip
Parent terms: is a plasma membrane of cell tip; part of growing cell tip
Aspect: cellular component
Evidence codes: IBA biological aspect of ancestor

Genes annotated directly (1):
- RAX2 (Rax2p): is active in, IBA
